fine hair
Homo sapiens, Harmonizome dataset HPO Gene-Disease Associations

Hair that is fine or thin to the touch. (Human Phenotype Ontology, HP_0002213)

Link: http://compbio.charite.de/hpoweb/showterm?id=HP:0002213
Set type: phenotype
Association: gene-phenotype associations by mapping disease genes to disease phenotypes
Measurement: association by data aggregation

Genes (54):
TP63, GJB2, SLC7A7, IFT43, MSX1, SATB2, KRT86, PCNT, HPD, DSG4, KAT6B, KRAS, SPINK5, OCRL, KRT81, IFT122, CDKL5, MED12, DCAF17, KRT71, NAA10, LPAR6, TRPS1, PYCR1, EDAR,
KRT83, WNT10A, NSD1, PIGL, MAP2K1, COL3A1, BRAF, SKIC3, MECP2, SMARCAL1, LIG4, IKBKG, NBAS, NSUN2, MAP2K2, SMAD4, RMRP, ALX4, FOXG1, LIPH, KRT74, CDH3, EDARADD, NTNG1, SUOX,
GJB6, GJA1, EZH2, TINF2
